Organism: Homo sapiens
Source: Harmonizome dataset Pathway Commons Protein-Protein Interactions
Set type: interacting protein
Association: protein-protein associations from low-throughput or high-throughput protein-protein interaction data
Measurement: association by data aggregation

Genes (1079):
RPTN, CFL1, SEPTIN9, AKR1C1, ACTBL2, CDK5, NUP205, MCM2, FAM91A1, YWHAH, H1-4, RAP1B, CCNO, SEC23A, KRT18, SQSTM1, XPO1, EIF3I, MYH14, POLR1C, PDXK, AP2S1, LRRC59, MAPK1, VPS26A,
DIAPH1, PRDX6, HP1BP3, SRP9, CHD4, AARS1, KPNB1, SPRR2E, DNAJB11, SNRNP200, LSM3, TUBA4A, ADAMTSL4, SAR1A, RAC1, FEN1, ACAT1, POC1B, TCERG1, DCTN1, HDAC1, ACOT13, EIF4E, VAPA, AHSA1,
RPS13, POC1A, MYL4, U2AF1, COPB1, PRPF8, PSMD3, AIFM1, USP45, VIM, GP1BB, EIF5, DSP, NQO1, DAZAP1, PPP3CA, PLS3, ILF2, SNRPD2, RPS26, TIAL1, MRPS5, HBG1, RPA2, PALM2AKAP2,
GSN, HSPA9, MSI2, HSPA6, PSMA3, SOS1, ESYT2, DDX17, RUVBL1, MACF1, NCBP1, SUMO2, AFDN, SNAP29, CKAP5, RPS21, DYNLL1, DECR1, ATP5F1C, EMD, PFN1, SRSF3, GTPBP4, PRPF4, PDHB,
AHNAK, SF1, PYCR1, NECAP2, MDH2, ENO1, CLIC5, FASN, LIMA1, FLNA, ZFR, PTGES3, DLST, UBE2N, FAU, RPL10A, TARDBP, TIA1, NDUFA9, SHC1, RPS28, ASNS, SMU1, RPLP0, EEF1D,
CCNA2, MYH9, PAN2, FMNL1, EIF3F, SNRPA1, VPS35, SNRPB, ATP5ME, SUPT5H, SFPQ, RPS10, EEF1A1, PSMA5, IST1, IGKV4-1, RACK1, GTF2B, TTC9C, ARF6, CUL9, TUBB6, LRBA, SEPTIN11, HNRNPA1,
EIF3L, FYCO1, HSPH1, LASP1, NAT10, RPS14, DDX42, CDK17, SRM, RPSA, PPIA, KARS1, RPL3, EIF3B, PAPOLA, NUP88, ATXN2L, RPL28, CORO1B, TRIM28, HSD17B10, DNAJA2, ZYX, NDUFA5, EIF3A,
HSBP1, TUBB, IGF2R, CSNK2B, RIPK3, TCP1, BLVRB, CDKN1B, GFAP, PABPC4, ACTB, THOC2, H1-2, EIF3C, PSMD11, HNRNPA2B1, RBM12, OLA1, PHF5A, RPS5, RPL13, RPL15, UBASH3B, HMGA1, RPL32,
FLG2, RPS15A, RPS8, CAND1, EXOC3, ACTN1, CDKN1C, PSMB1, BCLAF1, SLC3A2, SDHA, PRMT1, DBN1, HNRNPDL, UBB, GLRX3, HNRNPK, LYPLA2, GNB2, RASSF5, H4C6, HADHB, CCT5, ACTR2, LMO2,
ETF1, ANPEP, HTRA1, PRKCI, IDE, U2AF2, YTHDF2, CYB5B, AP2M1, RSU1, HNRNPA1L2, PDIA6, CD2AP, TYMS, PPP1CA, ANXA4, KRT71, MRTO4, DYNC1H1, NUP214, RPL38, CTPS1, CLTC, SCIN, RPS20,
GLO1, USP39, CD59, MYO6, KRT5, CDK1, UBC, HSPE1, SSBP1, CNOT1, BYSL, SPTBN1, SNRPC, GMPS, TOP2A, CAPRIN1, FSCN1, COPE, WDR1, SLC25A4, MDN1, KIF24, HSPG2, SDCBP, MRPS28,
PSMB2, ITGA5, LRPPRC, BTK, NIBAN2, VARS1, SNRPF, TNPO1, STOM, RPS23, RPL18A, EIF4G1, IPO7, TARS1, HBE1, HADHA, SMCHD1, GSTM3, H3-4, H2BC12L, TFAM, PELP1, RSL1D1, NUP188, AHCY,
EBNA1BP2, EPPK1, NDUFS3, ECPAS, SEC23B, UBR4, LARP1, CALD1, EIF3K, PKMYT1, GSTP1, RPA1, RPL31, STK3, MATR3, RPS18, EWSR1, ALDH18A1, MRPL19, COG5, KRT8, DDX6, MAP1A, STT3B, NSUN2,
PRRC2C, MAP1LC3B, ITPR3, ATG3, RUVBL2, GNB4, PRDX1, HNRNPH3, HIP1R, SPRR2A, RPL5, FOLR1, TRIM29, ABLIM1, SET, UBL4A, ANXA8, KCNH2, MAP1S, PPP2CA, MSN, CARM1, ARF1, HSPA7, SNRNP40,
FBL, RBBP7, PSMD12, SLC16A1, RPS3A, MTHFD1, NFKB1, RPN1, BAG2, PPL, MYO18A, TTN, STXBP3, GARS1, CBL, HNRNPU, DCTN4, CDC27, SDHB, LRCH2, SASS6, VASP, PFKP, HNRNPH2, BROX,
CCT6A, SRSF1, EIF5B, DDX21, NOP58, RPS2, ALPP, TPM2, HNRNPA3, MAP3K3, PPP6R3, RPL23, H2BC11, HSP90AB2P, VTA1, CCT4, RTRAF, PDCD10, TFG, RPS25, TAGLN2, ACTN4, RPL30, HSP90AA1, SART3,
SRSF9, CIRBP, HSPA5, CLTA, CYCS, SF3B1, EPN1, SHMT1, PRMT5, PDLIM5, RAB11B, HNRNPM, GNAI1, DHX30, PPP1R12A, PAFAH1B2, DNM2, NTPCR, VPS28, PTPN23, ANAPC4, RPL14, ARF4, CAPZB, PSMC6,
SERPINB5, CCAR1, CBLB, HSPA4, ACTG1, CCT2, LRRC47, NACA, PAICS, ALB, CPNE1, RPL26, INPPL1, HSPA1L, MMP2, S100A6, TAOK2, TPM3, SERPINH1, GANAB, BASP1, NAPA, TUBB1, H1-5, ATG4B,
UBE2M, PUF60, BAG6, AAR2, PRPS2, PPP1CC, RPS15, SRSF6, LRCH1, RPL10, BZW2, KYAT3, CACYBP, USP15, FARSB, RPS11, RPL12, DIMT1, DYNC1LI1, PSMD13, KLHL12, PRDX2, DDX3X, IARS1, MYO1C,
ALPG, PGK1, YARS1, HNRNPH1, FUBP1, KRT10, FN1, RPS7, PTBP1, PSMG1, GDI2, CSE1L, DHX9, SMAP2, SSRP1, YWHAZ, STON2, UACA, DOK1, DNAJB1, RPL36, CHMP2A, H2AC19, CRLF3, PSMA6,
SCRIB, PYCR2, RNH1, COMT, PSMA1, NOP53, ILF3, SRBD1, XRCC5, YES1, LGALS3BP, ESYT1, PAWR, LARS1, MYH10, SIPA1, XPO5, KPNA2, EEF1B2, LRCH3, TJP1, TUBB4B, LCP1, SLC25A5, JUP,
SF3A3, PSMA2, SRSF7, TRAP1, BAG4, DLD, PHGDH, CSNK1A1L, EXOC4, SERBP1, CLIC1, H2BC9, CPAP, GAPDH, KRT31, PSMD9, SNRNP70, ARPC1A, EIF2S1, RPL8, PIK3CG, MYO3B, DARS1, KRT16, PPP1R9B,
RBMX, HSP90AB1, H2AC1, SLIRP, KRT14, TK1, SNRPE, IGF2BP1, KRT9, CBX3, CCM2L, SEC31A, KIF2C, SPRR2B, COG7, MYO1B, ARF5, RPL7, SNRPD1, UTP18, STX4, MPRIP, ATAD3A, PES1, ALYREF,
NEXN, KIDINS220, RPLP2, PPID, PSMB5, RPS3, TPM1, AP2A1, ANXA6, H1-10, AKR7A2, GCN1, ACTG2, MYL6, EIF4A3, MCM5, CKS1B, UBD, TRAPPC3, GMFB, IGF2BP2, CLIC2, H2BC13, STAT5B, DNAJC10,
ANKRD17, ACP1, TGM2, SUGT1, PI4KA, EEF2, G3BP1, RACGAP1, TKT, SPECC1L, FOXK2, IQSEC1, SVIL, HNRNPD, RALY, PLEC, TMOD3, CAMK2D, BMP2K, LONP1, HNRNPA0, XPNPEP3, RAP2B, ACLY, KANK2,
MAX, GNG12, ABCE1, CAP1, FUS, ACTC1, CPSF6, PCBP2, WDR36, IMPDH2, RANBP2, SAMHD1, GNB1, AMPD1, ARCN1, RPL18, ARAP1, KRT24, COPA, SYNCRIP, TPM4, SNAP23, KRT2, SPECC1, HNRNPAB,
MACROH2A1, ATG7, KRT77, ANAPC2, RPLP1, HBG2, ZW10, SYK, GNAI2, RCC2, RANBP1, VDAC2, TUBA1C, G6PD, ACO2, HUWE1, RBMXL2, RPL19, MIF, STK4, MARS1, CRK, EPS15, GPI, SLC25A6,
CCNB2, CBR1, IMMT, QARS, CLTB, RPL7A, SHMT2, MCM4, AP2A2, DGAT2L7P, TNRC6B, EIF4A1, MRPL13, NARS1, HSPB1, EPS15L1, RAB35, GAR1, FOXK1, AIMP2, SARS1, MAPRE1, PICALM, IQGAP1, CA2,
RARS1, KRT13, CPS1, TRA2A, PPIL1, PTPN11, HNRNPF, DOCK7, EMG1, PDAP1, GART, DHX16, FLOT2, RAVER1, TOP1, ZNF207, PNP, ANXA2, CEP76, PPIH, PDHA1, PRKDC, PRPF19, LMNB1, NUCLEOLIN,
FDFT1, EEF1G, NUP155, GSTO1, TAF15, SSB, RPL27, MYL12A, RAB7A, IPO5, CCNB1, PABPC1, WEE1, CAPNS1, SNRPA, TYMP, ATP6V1B2, ITGAV, ACACA, BOLA2, PIN1, SUB1, PFKL, CAPZA2, EFTUD2,
ST13, GRWD1, XRCC6, PSME3, FLII, YLPM1, MMGT1, GSTM1, ARHGEF1, SMARCA5, UBA52, TALDO1, CAPZA1, PRDX3, GALE, NDUFV2, CCT3, CCT8, EIF6, RPL27A, DDX5, TOMM34, SCAP, GRB2, DDX18,
HMGB2, ACTR3, IDI1, LSM12, CDC25C, EEF1A2, NUP210, POLR2G, RAB10, SAR1B, ARPC5, ATP5F1A, MRPL43, RPS16, PKM, RPL4, CLNS1A, ANXA1, CAPN1, SYNPO, GGH, VAV3, RBBP4, STIP1, PSMG2,
ELAVL1, RAC2, PAFAH1B3, DAPK3, PCBP1, YBX1, PHB2, SEPTIN2, FERMT3, TMEM160, ESPL1, TMPO, RPL35, NDUFA2, MPP1, DAB2, SRP14, ITGB1, RAE1, LDHA, UPF1, PDCD5, FKBP4, FLOT1, ANAPC1,
TIMM50, VDAC1, RPL22, RPL29, PPA1, H2AZ2, NAA15, ITGA4, HIP1, NUP93, CDC23, PARP1, CSNK2A1, DDX39B, RPL11, RPS4X, SEC22B, ACTA1, SLC25A13, RPS6, UBL5, C1QBP, EIF4G2, PSMB3, CRKL,
ANP32B, HNRNPC, MRPS6, CTTN, SKP2, MAP1B, UCK2, SLC25A3, RPL24, MCM3, EPB41, ERLIN2, PPP2R1A, KRT78, PIK3R2, ABCF1, H3C2, LRRFIP2, SAFB2, DDX47, VCAM1, NUDT1, YWHAQ, ANXA8L1, PCNA,
MCM6, EIF2S3, TTLL12, CNBP, PDCD6, MRPS34, RFC4, MTREX, DDX1, ANAPC7, DSG1, EIF3D, CSTA, QKI, EIF3E, KRT1, YWHAB, NAPG, FUBP3, HERC2, TUFM, TUBB2A, UGDH, KRT7, ARPC3,
LUZP1, EEF1E1, IGF2BP3, AGFG1, TXN, CHMP4B, PCM1, RPL21, UBE2NL, STMN1, H3-3A, RPS27, MYC, EPRS1, HSPA1B, NPM1, MEMO1, VCP, HSPA4L, RCBTB1, CCT7, TGM3, RBM39, SRSF10, TUBB3,
CKS2, MRPS23, KRT19, ACTR1A, MBNL1, PPP1CB, ALDOA, NHP2, PA2G4, SNX3, HNRNPL, TPR, PEF1, TUBA1B, BSG, EIF4H, LUC7L2, PCMT1, DRG1, PHB1, UBE2L3, IPO4, MCM7, SNU13, LMNA,
SEC24C, FARS2, SEC61B, RPS19, RHOB, RBM4, YWHAG, SKP1, NUDT21, PDCD6IP, MISP, SRRM2, CPSF7, SPTBN2, DHX15, RPS9, HMGB1, BUB3, ABLIM3, ARPC2, GOLGA7, NDUFS1, MYO1A, LGALS1, PUM1,
RPL13A, HBA2, DNAJC7, RPL23A, SAFB, RBM3, RPL6, PSMB6, KRT75, SUMO3, ITSN2, ERLIN1, ACTA2, RTCA, NOP56, PDLIM7, HK2, DOCK6, FLNB, ARL2, ILK, KRT17, HNRNPR, DST, LMO7,
POLR2C, RPL17, SF3A2, PRPF3, CNN2, DDX41, CELF2, MAD1L1, PGAM5, RCC1, GNAI3, TLN1, NUDC, CLTCL1, AP2B1, WDR48, PSMD2, PRKCB, CAD, RAB5C, KRT6A, DUT, SPTAN1, TBC1D15, CHCHD3,
LDHB, SND1, TFRC, HSPA8, ATP5PO, CSNK1A1, SNRPD3, YWHAE, HNRNPCL1, SLC2A1, VCL, TRIM21, EGFR, YAE1, RAN, DNMT1, HSPD1, VAV2, ALDH1B1, IGHG1, RPL35A, FLNC, HNRNPUL1, RAI14, MAP4,
KHSRP, SRI, PREB, ARPC4, STRAP, YBX3, SMARCA4, APOBEC3C, UBAP2L, GSTK1, RTCB, DAP3, DLAT, RBM14, CFL2, ATP5F1B, SLC25A1, KRT76, GLUD1, NONO, SMOC1, EZR, THRAP3, ZNF326, DDOST,
SEPTIN7, FLG, MYL12B, RPS24

Set: CORO1C
coronin, actin binding protein, 1C. This gene encodes a member of the WD repeat protein family. WD repeats are minimally conserved regions of approximately 40 amino acids typically bracketed by gly-his and trp-asp (GH-WD), which may facilitate formation of heterotrimeric or multiprotein complexes. Members of this family are involved in a variety of cellular processes, including cell cycle progression, signal transduction, apoptosis, and gene regulation. Three transcript variants encoding two different isoforms have been found for this gene. [provided by RefSeq, Feb 2013] (NCBI Entrez Gene Database, 23603)
Link: http://www.ncbi.nlm.nih.gov/gene/23603
